GO term: protein processing
Species: Candida tropicalis MYA-3404
Database: Gene Ontology annotations
Description: Any protein maturation process achieved by the cleavage of a peptide bond or bonds within a protein. Protein maturation is the process leading to the attainment of the full functional capacity of a protein.
Identifier: GO:0016485
Synonyms: protein maturation by peptide bond cleavage; protein maturation by peptide bond hydrolysis
Parent terms: is a proteolysis; is a protein maturation
Child terms with annotated genes: vacuolar protein processing (1); protein splicing (2)
Aspect: biological process
Evidence codes: IEA electronic annotation

Genes annotated directly: acts upstream of or within, IEA (6):
- CTRG_04891 (serine-type carboxypeptidase)
- KEX2 (kexin)
- SNF7 (ESCRT-III subunit protein)
- VPS23 (ubiquitin-binding ESCRT-I subunit protein)
- VPS28 (ESCRT-I subunit protein)
- VPS36 (ESCRT-II subunit protein)

Further genes annotated to more specific terms (3):
CTRG_00764, TFP1, VPS34
